# NONHSAG034721

Organism: Homo sapiens
Source: miEAA, NPInter mature

microRNAs (3):
hsa-miR-136-3p, hsa-miR-154-3p, hsa-miR-497-3p
